# Focal clonic seizure

Organism: Homo sapiens
Source: Human Phenotype Ontology gene annotations

A focal clonic seizure is a type of focal motor seizure characterized by sustained rhythmic jerking, that is regularly repetitive.

Genes with this phenotype in their diseases (27):
- ADAM22 (ADAM metallopeptidase domain 22): developmental and epileptic encephalopathy, 61 (OMIM:617933, 1/1)
- DMXL2 (Dmx like 2): developmental and epileptic encephalopathy, 81 (OMIM:618663, 2/6)
- GABBR2 (gamma-aminobutyric acid type B receptor subunit 2): developmental and epileptic encephalopathy, 59 (OMIM:617904, 1/2)
- GLUL (glutamate-ammonia ligase): developmental and epileptic encephalopathy 116 (OMIM:620806, 2/9)
- GLYCTK (glycerate kinase): D-glyceric aciduria (OMIM:220120, 1/3)
- GRIN2A (glutamate ionotropic receptor NMDA type subunit 2A): Developmental and epileptic encephalopathy with spike-wave activation in sleep (ORPHA:725, occasional)
- INPP4A (inositol polyphosphate-4-phosphatase type I A): neurodevelopmental disorder with growth impairment, quadriparesis, and poor or absent speech (OMIM:621354, 1/1)
- KCNK4 (potassium two pore domain channel subfamily K member 4): facial dysmorphism, hypertrichosis, epilepsy, intellectual/developmental delay, and gingival overgrowth syndrome (OMIM:618381, 1/3)
- KCNQ2 (potassium voltage-gated channel subfamily Q member 2): Self-limited infantile epilepsy (ORPHA:306, frequent); seizures, benign familial neonatal, 1 (OMIM:121200); Self-limited neonatal epilepsy (ORPHA:1949, very frequent); 1 more
- KCNQ3 (potassium voltage-gated channel subfamily Q member 3): Self-limited infantile epilepsy (ORPHA:306, frequent); seizures, benign familial neonatal, 2 (OMIM:121201, 21/22); Self-limited neonatal epilepsy (ORPHA:1949, very frequent)
- KCNT1 (potassium sodium-activated channel subfamily T member 1): developmental and epileptic encephalopathy, 14 (OMIM:614959, 1/5)
- LGI1 (leucine rich glioma inactivated 1): epilepsy, familial temporal lobe, 1 (OMIM:600512, 1/11)
- MICAL1 (microtubule associated monooxygenase, calponin and LIM domain containing 1): epilepsy, familial temporal lobe, 1 (OMIM:600512, 1/11)
- PACS2 (phosphofurin acidic cluster sorting protein 2): developmental and epileptic encephalopathy, 66 (OMIM:618067, 2/13)
- PCDH12 (protocadherin 12): diencephalic-mesencephalic junction dysplasia syndrome 1 (OMIM:251280, 3/3)
- PEX1 (peroxisomal biogenesis factor 1): peroxisome biogenesis disorder 1A (Zellweger) (OMIM:214100, 1/1)
- PEX3 (peroxisomal biogenesis factor 3): peroxisome biogenesis disorder 10B (OMIM:617370, 1/1)
- PIGA (phosphatidylinositol glycan anchor biosynthesis class A): multiple congenital anomalies-hypotonia-seizures syndrome 2 (OMIM:300868, 1/1)
- PRRT2 (proline rich transmembrane protein 2): Self-limited infantile epilepsy (ORPHA:306, frequent)
- RELN (reelin): epilepsy, familial temporal lobe, 1 (OMIM:600512, 1/11)
- RNU2-2 (RNA, U2 small nuclear 2): developmental and epileptic encephalopathy 119 (OMIM:621304, 1/4)
- RNU5B-1 (RNA, U5B small nuclear 1): neurodevelopmental disorder with seizures and joint laxity (OMIM:621302, 1/1)
- SCN2A (sodium voltage-gated channel alpha subunit 2): Self-limited infantile epilepsy (ORPHA:306, frequent); Self-limited neonatal/infantile epilepsy (ORPHA:140927, frequent)
- SCN8A (sodium voltage-gated channel alpha subunit 8): Self-limited infantile epilepsy (ORPHA:306, frequent)
- ST3GAL3 (ST3 beta-galactoside alpha-2,3-sialyltransferase 3): developmental and epileptic encephalopathy, 15 (OMIM:615006, 1/4)
- UFSP2 (UFM1 specific peptidase 2): developmental and epileptic encephalopathy 106 (OMIM:620028, 1/8)
- WWOX (WW domain containing oxidoreductase): developmental and epileptic encephalopathy, 28 (OMIM:616211, 6/26)

Further genes annotated to more specific terms (20):
CACNA2D1 SCN1A ATP1A3 KCNH5 GNB1 SMARCAL1 SLC12A5 COQ4 FRRS1L GABRG2 SCN1B GABRA1 SCN9A CUX2 FZR1 SLC25A22 PLCB1 TBC1D24 PCDH19 SRPX2

Identifier: HP:0002266
Synonyms: Focal clonic seizures; Localised clonic seizure; Localized clonic seizure; Partial clonic seizure; Segmental clonic seizure
Parent terms: is a Focal motor seizure; is a Clonic seizure
Child terms with annotated genes: Focal hemiclonic seizure (25); Focal hemifacial clonic seizure (4); Focal impaired awareness clonic seizure (1)
